neuroblast NB5-5
Drosophila melanogaster, Alliance of Genome Resources curated wild-type expression

Neuroblast that delaminates at S5 and generates 8-11 large neurons including interneurons and neurosecretory cells (Schmid et al., 1999). In the embryo, one of these cells can be found in each hemisegment from T1-A9 (Birkholz et al., 2013; Urbach et al., 2016). It does not generate a postembryonic lineage and, at least in thoracic segments, it is lost before the end of embryogenesis (Lacin and Truman, 2016).

Identifier: FBbt:00001425
Synonyms: lineage NB5-5 neuroblast; neuroblast NB5-5
Parent terms: is a stage 5 neuroblast; is a segmentally-repeated neuroblast

Genes expressed here (9):
- cas (castor): (embryonic stage 13, immunohistochemistry) PMID:20823069; (embryonic stage 12, immunohistochemistry) PMID:20823069
- dpn (deadpan): (embryonic stage 12, immunohistochemistry) PMID:20823069; (embryonic stage 11, immunohistochemistry) PMID:20823069; 1 more
- grh (grainy head): (embryonic stage 13, immunohistochemistry) PMID:20823069
- gsb-n (gooseberry-neuro): (embryonic stage 11, immunohistochemistry) PMID:18493305
- hkb (huckebein): (embryonic stage 11, RNA in situ) PMID:11071757; (embryonic stage 11, in situ reporter) PMID:1295739
- klu (klumpfuss): (embryonic stage 11, immunohistochemistry) PMID:9192868
- svp (seven up): (embryonic stage 11, in situ reporter) PMID:1295739
- unpg (unplugged): (larval stage, in situ reporter) PMID:26975248; (embryonic stage 17, in situ reporter) PMID:20823069; 9 more
- wg (wingless): (embryonic stage 11, immunohistochemistry) PMID:1295739
